Perognathus merriami: curated Gene Ontology annotations
Source: UniProt-GOA
Evidence codes: ISS sequence or structural similarity

mitochondrial inner membrane (cellular component, GO:0005743)
- MT-CYB (Cytochrome b): located in, ISS
